Organism: Danio rerio
Source: Gene Ontology annotations
Aspect: cellular component
Evidence codes: IBA biological aspect of ancestor; ISS sequence or structural similarity

Genes annotated directly (2):
- ccdc69 (coiled-coil domain containing 69): located in, ISS
- firrm (fignl1 interacting regulator of recombination and mitosis): located in, ISS

Genes annotated directly: is active in, IBA (7):
aurkb, cdca8, mapre1a, mapre1b, mapre3a, mapre3b, unc119a1

GO term: spindle midzone
The area in the center of the spindle where the spindle microtubules from opposite poles overlap.
Identifier: GO:0051233
Synonyms: central spindle; spindle equator
Parent terms: is a cellular anatomical structure; part of spindle
